GOBP_NEGATIVE_REGULATION_OF_T_CELL_CYTOKINE_PRODUCTION
Mus musculus, MSigDB 2026.2.Mm, GO biological process

negative regulation of T cell cytokine production

Exact source: GO:0002725

Members (8):
- Arg1 (arginase, liver)
- Foxp3 (forkhead box P3)
- Hfe (homeostatic iron regulator)
- Ifnb1 (interferon beta 1, fibroblast)
- Slamf1 (signaling lymphocytic activation molecule family member 1)
- Smad7 (SMAD family member 7)
- Tbx21 (T-box 21)
- Vsir (V-set immunoregulatory receptor)
